# Central nervous system lesion

Organism: Homo sapiens
Source: Enrichr library DisGeNET
Set type: genes associated with a disease
Resource: https://www.disgenet.org

Genes (16):
EGFR, SUMF1, MOG, GUSB, ERVW-1, ATF7IP, RMC1, LCN2, NRAS, BRAF, GDF15, MBP, HT, PVR, CCL2, IH
